GO term: ciliary rootlet
Species: Homo sapiens
Database: Gene Ontology annotations
Description: A cytoskeleton-like structure, originating from the basal body at the proximal end of a cilium, and extending proximally toward the cell nucleus. Rootlets are typically 80-100 nm in diameter and contain cross striae distributed at regular intervals of approximately 55-70 nm.
Identifier: GO:0035253
Synonyms: cilial rootlet; cilium rootlet
Parent terms: is a cellular anatomical structure; part of cytoskeleton; part of cilium
Aspect: cellular component
Evidence codes: IBA biological aspect of ancestor; IEA electronic annotation; ISS sequence or structural similarity

Genes annotated directly (3):
- CROCC (ciliary rootlet coiled-coil, rootletin): located in, ISS; IEA
- ODAD3 (outer dynein arm docking complex subunit 3): is active in, IBA
- RAB28 (RAB28, member RAS oncogene family): located in, ISS

Genes annotated directly: located in, IEA (6):
SPAG5, PSEN1, KIF5B, PJVK, KIF5C, KIF5A
